GOBP_PROTEIN_LOCALIZATION_TO_ENDOSOME
Homo sapiens, MSigDB 2026.2.Hs, GO biological process

protein localization to endosome

Exact source: GO:0036010

Members (27):
PACSIN2, EZR, RAB35, ABHD17B, MSN, ABHD17A, SORL1, VPS35, MICALL1, TOLLIP, ABHD17C, ARL8B, MGAT3, CDC50A, RCSD1, NF2, ROCK2, RDX, RAB5A, EGF, NRP1, VEGFA, ANKRD13A, WASHC2C, ARF6,
WASHC2A, DTX3L
